Kinase: PKN1 (protein kinase N1)
Organism: Homo sapiens
Source: PTMsigDB
Category: kinase substrate sites from in vitro kinase-to-phosphosite screens

Substrates and sites (22):
- AGPS (alkylglycerone phosphate synthase): T68
- ALKBH5 (alkB homolog 5, RNA demethylase): S350
- ANXA2 (annexin A2): S26
- ATXN2 (ataxin 2): S508
- CHERP (calcium homeostasis endoplasmic reticulum protein): S904
- DFFA (DNA fragmentation factor subunit alpha): S28
- DNPH1 (2'-deoxynucleoside 5'-phosphate N-hydrolase 1): S28
- EIF5 (eukaryotic translation initiation factor 5): S10
- EIF5B (eukaryotic translation initiation factor 5B): S222
- FTSJ3 (FtsJ RNA 2'-O-methyltransferase 3): S688
- MACF1 (microtubule actin crosslinking factor 1): S2364
- NDRG3 (NDRG family member 3): T240
- PKN1 (protein kinase N1): S205; S301; S533; S537; S916; T774; T778
- PLA2G4A (phospholipase A2 group IVA): S724
- PLS3 (plastin 3): S339
- RPS2 (ribosomal protein S2): S190
- SRSF10 (serine and arginine rich splicing factor 10): S133
- SUPT16H (SPT16 homolog, facilitates chromatin remodeling subunit): S650
- TIMM44 (translocase of inner mitochondrial membrane 44): S193
- TRIM28 (tripartite motif containing 28): S471
- YBX3 (Y-box binding protein 3): T286
- ZC3H18 (zinc finger CCCH-type containing 18): S603
